Organism: Mus musculus
Source: MSigDB 2026.2.Mm, Mammalian Phenotype Ontology

Members (56):
Ip6k2, Chek2, Spindoc, Trp53, Mdm2, Prkdc, Parp2, Per2, Kcnj8, Dino, Mdc1, Scai, Parg, Atm, Cops6, Uimc1, Pmaip1, Rpl27a, Nbn, Rprm, Ociad1, Paxx, Mus81, Bid, Ing1,
Parp1, Mcph1, Brca1, Nabp2, Gpx4, Fus, Rnf8, Rassf1, Usp1, Prap1, H2ax, Snai2, Brca2, Rbm38, Erc1, Rnf126, Jam2, Cdkn1a, Ddx39b, Ang, Ewsr1, Hmgn1, Ptch1, Kmt2e, Nos2,
Abraxas1, Mre11a, Trp53bp1, Kitl, Mdm4, Ccng1

Gene set: MP_ABNORMAL_MORTALITY_INDUCED_BY_IONIZING_RADIATION
anomaly in the sensitivity to doses of ionizing radiation that include ultraviolet light, X-rays, or gamma rays, resulting in death
Exact source: MP:0020149
